Gene set: KERATINOCYTE
Species: Homo sapiens
Database: Enrichr library TISSUES Curated 2025
Set type: genes or proteins expressed in a tissue or cell type
Resource: https://tissues.jensenlab.org/Search

Genes (134):
AMPD3 APOBEC3A_B APOBEC3B ATIC ATP2C1 BNC1 CALR CALU CANX CARMIL2 CASP14 CCNE2 CD44 CELA1 CHRFAM7A CHRM5 CHRNA3 CNFN COL7A1 CORO1A CSTA CXCL10 CXCL11 CXCL9 DDR1
DDX11 DDX56 DEFB103A DEFB103B DHRS9 DSC3 DSG1 DST EEF1B2 EIF3A ENTPD2 ENTPD3 ENTPD6 EPN3 EVPL FABP5 FGFR3 FLG2 FLNB FLOT2 FOXE1 FZD9 GADD45GIP1 GBP2 GDI1
HNRNPH1 HNRNPH3 HNRNPL HRNR IL36G ITGA6 ITGB3 ITGB6 IVL KLK6 KRT10 KRT16 KRT19 KRT6B KRT7 KRTCAP2 KRTCAP3 LAMA4 LAMC2 LIPK LIPM LIPN MELK MICOS10-NBL1 MST1R
NACC1 NRBF2 PADI3 PDIA3 PERP PI3 PLAAT4 PNN PPHLN1 PPL PRDX2 PSMA5 PSMB2 PSMB3 PSMB4 PSME1 PTBP1 RAB11FIP5 RBBP4 RDH16 REXO2 RHEB RNASE7 RO60 S100A10
S100A11 S100A2 S100A7 S100A8 S100A9 SDR16C5 SERPINB1 SPINK5 SPRR1A SPRR1B SPRR2D SPRR2E SPRR3 SRI STIP1 SYPL1 TFDP2 TGM1 TP63 TPM3 TPM4 TPT1 TUBA1B TWF2 UBAP2L
UBE2Q1 UBE3A VAV3 VPS4A WARS1 YWHAB YWHAH YWHAQ ZNF622
